Organism: Homo sapiens
Source: Harmonizome dataset GO Biological Process Annotations
Set type: biological process
Association: gene-biological process associations from curated gene annotations
Measurement: association by literature curation

Genes (84):
- ACP5 (acid phosphatase 5, tartrate resistant)
- ADAM8 (ADAM metallopeptidase domain 8)
- ADIPOQ (adiponectin, C1Q and collagen domain containing)
- ANGPT1 (angiopoietin 1)
- ARFGEF2 (ARF guanine nucleotide exchange factor 2)
- ARHGEF2 (Rho/Rac guanine nucleotide exchange factor 2)
- ARRB2 (arrestin beta 2)
- AXL (AXL receptor tyrosine kinase)
- AZU1 (azurocidin 1)
- BCL3 (BCL3 transcription coactivator)
- BPI (bactericidal permeability increasing protein)
- C5AR2 (complement C5a receptor 2)
- CACTIN (cactin, spliceosome C complex subunit)
- CARD9 (caspase recruitment domain family member 9)
- CCL19 (C-C motif chemokine ligand 19)
- CCL2 (C-C motif chemokine ligand 2)
- CCL3 (C-C motif chemokine ligand 3)
- CCR2 (C-C motif chemokine receptor 2)
- CD14 (CD14 molecule)
- CD2 (CD2 molecule)
- CD274 (CD274 molecule)
- CD34 (CD34 molecule)
- CD36 (CD36 molecule (CD36 blood group))
- CD86 (CD86 molecule)
- CIDEA (cell death inducing DFFA like effector a)
- CLU (clusterin)
- FADD (Fas associated via death domain)
- FCER1G (Fc epsilon receptor Ig)
- FOXP1 (forkhead box P1)
- FOXP3 (forkhead box P3)
- GAS6 (growth arrest specific 6)
- GHRL (ghrelin and obestatin prepropeptide)
- GHSR (growth hormone secretagogue receptor)
- GSTP1 (glutathione S-transferase pi 1)
- HLA-E (major histocompatibility complex, class I, E)
- HSF1 (heat shock transcription factor 1)
- HSPB1 (heat shock protein family B (small) member 1)
- IFNG (interferon gamma)
- IL10 (interleukin 10)
- IL12B (interleukin 12B)
- IL23A (interleukin 23 subunit alpha)
- IRAK3 (interleukin 1 receptor associated kinase 3)
- ISL1 (ISL LIM homeobox 1)
- JAK2 (Janus kinase 2)
- LBP (lipopolysaccharide binding protein)
- LILRB1 (leukocyte immunoglobulin like receptor B1)
- LTF (lactotransferrin)
- MAPKAPK2 (MAPK activated protein kinase 2)
- MAVS (mitochondrial antiviral signaling protein)
- MC1R (melanocortin 1 receptor)
- NFATC4 (nuclear factor of activated T cells 4)
- NFKBIL1 (NFKB inhibitor like 1)
- NLRC3 (NLR family CARD domain containing 3)
- NOD1 (nucleotide binding oligomerization domain containing 1)
- NOD2 (nucleotide binding oligomerization domain containing 2)
- ORM1 (orosomucoid 1)
- PF4 (platelet factor 4)
- PIK3R1 (phosphoinositide-3-kinase regulatory subunit 1)
- POMC (proopiomelanocortin)
- PYCARD (PYD and CARD domain containing)
- RARA (retinoic acid receptor alpha)
- RIPK1 (receptor interacting serine/threonine kinase 1)
- RIPK2 (receptor interacting serine/threonine kinase 2)
- SASH3 (SAM and SH3 domain containing 3)
- SELENOS (selenoprotein S)
- SPON2 (spondin 2)
- TBC1D23 (TBC1 domain family member 23)
- THBS1 (thrombospondin 1)
- TICAM1 (TIR domain containing adaptor molecule 1)
- TIRAP (TIR domain containing adaptor protein)
- TLR1 (toll like receptor 1)
- TLR2 (toll like receptor 2)
- TLR3 (toll like receptor 3)
- TLR4 (toll like receptor 4)
- TLR9 (toll like receptor 9)
- TNFAIP3 (TNF alpha induced protein 3)
- TNFRSF1A (TNF receptor superfamily member 1A)
- TNFRSF8 (TNF receptor superfamily member 8)
- TRIM27 (tripartite motif containing 27)
- TSPO (translocator protein)
- TWIST1 (twist family bHLH transcription factor 1)
- TWIST2 (twist family bHLH transcription factor 2)
- ZC3H12A (zinc finger CCCH-type containing 12A)
- ZFP36 (ZFP36 zinc finger CCCH-type)

Gene set: regulation of tumor necrosis factor superfamily cytokine production
Any process that modulates the frequency, rate or extent of tumor necrosis factor superfamily cytokine production. (Gene Ontology, GO_1903555)
Link: http://amigo.geneontology.org/amigo/term/GO:1903555
